# decreased rhombomere 4 size

Organism: Mus musculus
Source: Mouse Genome Informatics, Mammalian Phenotype annotations of single-gene genotypes

reduced size of the fourth transiently divided segment of the developing rhombencephalon; rhombomeres are lineage restricted, express different genes from one another, and adopt different developmental fates; rhombomeres are numbered in caudal to rostral order

Genes whose perturbation gives this phenotype (1):
- Hoxa1 (homeobox A1): Hoxa1<tm1Ipc>/Hoxa1<tm1Ipc> PMID:8102800

Identifier: MP:0012797
Synonyms: reduced rhombomere 4 size
Parent terms: is a abnormal rhombomere 4 morphology
